Organism: Homo sapiens
Source: Enrichr library Rummagene transcription factors
Set type: gene sets mined from supplementary tables of open-access papers
Resource: https://rummagene.com/

Genes (39):
- SOX6 (SRY-box transcription factor 6)
- PHYHIP (phytanoyl-CoA 2-hydroxylase interacting protein)
- CENPE (centromere protein E)
- PSMA3 (proteasome 20S subunit alpha 3)
- DYRK1A (dual specificity tyrosine phosphorylation regulated kinase 1A)
- BCL2 (BCL2 apoptosis regulator)
- AXIN2 (axin 2)
- REPS2 (RALBP1 associated Eps domain containing 2)
- PKD1 (polycystin 1, transient receptor potential channel interacting)
- IKZF1 (IKAROS family zinc finger 1)
- BUB1 (BUB1 mitotic checkpoint serine/threonine kinase)
- PGR (progesterone receptor)
- NUF2 (NUF2 component of NDC80 kinetochore complex)
- BCL2L11 (BCL2 like 11)
- SQSTM1 (sequestosome 1)
- PTCH1 (patched 1)
- RGS7 (regulator of G protein signaling 7)
- CENPK (centromere protein K)
- ESR1 (estrogen receptor 1)
- KIF4B (kinesin family member 4B)
- EPN1 (epsin 1)
- SMAD3 (SMAD family member 3)
- NEDD4L (NEDD4 like E3 ubiquitin protein ligase)
- AKT2 (AKT serine/threonine kinase 2)
- PRC1 (protein regulator of cytokinesis 1)
- KIF4A (kinesin family member 4A)
- CCNB1 (cyclin B1)
- CDKN2A (cyclin dependent kinase inhibitor 2A)
- KNL1 (kinetochore scaffold 1)
- NRG1 (neuregulin 1)
- BUB1B (BUB1 mitotic checkpoint serine/threonine kinase B)
- CDKN2B (cyclin dependent kinase inhibitor 2B)
- NEK6 (NIMA related kinase 6)
- SCNN1G (sodium channel epithelial 1 subunit gamma)
- FOS (Fos proto-oncogene, AP-1 transcription factor subunit)
- LIMK1 (LIM domain kinase 1)
- HSD17B14 (hydroxysteroid 17-beta dehydrogenase 14)
- GSK3B (glycogen synthase kinase 3 beta)
- CDK6 (cyclin dependent kinase 6)

Gene set: PMC5353876-12918 2017 417 MOESM2 ESM.xlsx-MSC Senescence Node info-geneSymbol MSC
Study: PMC5353876
